EFCAB2 (Homo sapiens): relations recorded in curated interaction databases

EFCAB2 interacts with ANTKMT (IntAct/BioGRID) [PMID 32296183]; BAG3 (BioGRID) [PMID 23824909]; C2orf66 (BioGRID) [PMID 33961781]; CEP131 (BioGRID) [PMID 33961781]; IQCN (IntAct/BioGRID) [PMID 28514442, 33961781]; IQGAP2 (BioGRID) [PMID 33961781]; MRPL12 (IntAct/BioGRID) [PMID 32296183]; MTHFSD (BioGRID) [PMID 33961781]; PSMD14 (BioGRID) [PMID 30745168]; TCL1B (IntAct/BioGRID) [PMID 32296183]; TEX36 (BioGRID) [PMID 33961781]; TNNI1 (IntAct/BioGRID) [PMID 32296183]; TNNI2 (IntAct/BioGRID) [PMID 32296183]; UBE3B (BioGRID) [PMID 33961781].
EFCAB2 is in a complex with CCDC65 (IntAct) [PMID 14681455, 37258679]; DRC1 (IntAct) [PMID 14681455, 37258679]; DRC3 (IntAct) [PMID 14681455, 37258679]; DRC7 (IntAct) [PMID 14681455, 37258679]; FBXL13 (IntAct) [PMID 14681455, 37258679]; GAS8 (IntAct) [PMID 14681455, 37258679]; IQCA1 (IntAct) [PMID 14681455, 37258679]; IQCD (IntAct) [PMID 14681455, 37258679]; IQCG (IntAct) [PMID 14681455, 37258679]; TCTE1 (IntAct) [PMID 14681455, 37258679].